Organism: Drosophila melanogaster
Source: Alliance of Genome Resources disease annotations
Evidence codes: IEA electronic annotation

Associated genes (17):
- E2f1 (E2F transcription factor 1): implicated via orthology, IEA based on E2f1 (Mmu)
- cact (cactus): implicated via orthology, IEA based on Nfkbia (Mmu)
- dve (defective proventriculus): implicated via orthology, IEA based on Satb1 (Mmu)
- spo (spook): implicated via orthology, IEA based on CYP1A1 (Hsa)
- CAH3 (Carbonic anhydrase 3): implicated via orthology, IEA based on CA1 (Hsa)
- spok (spookier): implicated via orthology, IEA based on CYP1A1 (Hsa)
- emc (extra macrochaetae): implicated via orthology, IEA based on Id3 (Mmu)
- CAH1 (Carbonic anhydrase 1): implicated via orthology, IEA based on CA1 (Hsa), CA2 (Hsa)
- fw (furrowed): marker via orthology, IEA based on SELP (Hsa)
- glo (glorund): implicated via orthology, IEA based on HNRNPH1 (Hsa)
- Hml (Hemolectin): marker via orthology, IEA based on MUC5AC (Hsa)
- Cyp4ad1 (Cytochrome P450 4ad1): implicated via orthology, IEA based on Cyp19a1 (Mmu)
- Ho (Heme oxygenase): marker via orthology, IEA based on Hmox1 (Rno)
- Cyp312a1 (Cytochrome P450 312a1): implicated via orthology, IEA based on Cyp19a1 (Mmu)
- Cyp4ae1 (Cytochrome P450 4ae1): implicated via orthology, IEA based on Cyp19a1 (Mmu)
- Hr3 (Hormone receptor 3): implicated via orthology, IEA based on Rorc (Mmu)
- CG5886 (uncharacterized protein): implicated via orthology, IEA based on TXLNA (Hsa)

Disease: Sjogren's syndrome
An autoimmune disease that involves attack of immune cells which destroy the exocrine glands that produce tears and saliva.
Identifier: DOID:12894
Synonyms: Sicca Syndrome; Sjogren Syndrome; Sjögren syndrome; xerodermosteosis
Parent terms: is a autoimmune disease of exocrine system; is a dry eye syndrome; is a rheumatoid arthritis; is a Xerostomia
